Organism: Mus musculus
Source: miEAA, GO Annotations indirect mature

microRNAs (50):
- mmu-miR-129-5p
- mmu-miR-466f-3p
- mmu-miR-223-3p
- mmu-miR-669m-3p
- mmu-miR-758-3p
- mmu-miR-7116-3p
- mmu-miR-362-5p
- mmu-miR-297a-5p
- mmu-miR-181a-5p
- mmu-let-7b-5p
- mmu-miR-743a-3p
- mmu-miR-1a-3p
- mmu-miR-17-5p
- mmu-miR-466i-3p
- mmu-miR-122-5p
- mmu-miR-466e-3p
- mmu-miR-124-3p
- mmu-miR-335-3p
- mmu-miR-208a-5p
- mmu-miR-200b-3p
- mmu-miR-466a-3p
- mmu-miR-467g
- mmu-miR-466n-3p
- mmu-miR-541-5p
- mmu-miR-340-5p
- mmu-miR-329-3p
- mmu-miR-546
- mmu-miR-324-3p
- mmu-miR-466l-3p
- mmu-miR-206-3p
- mmu-miR-6951-3p
- mmu-miR-7b-5p
- mmu-miR-9-5p
- mmu-miR-466d-3p
- mmu-miR-181c-5p
- mmu-miR-297b-3p
- mmu-miR-33-5p
- mmu-miR-543-3p
- mmu-miR-136-5p
- mmu-miR-181d-5p
- mmu-miR-7650-3p
- mmu-miR-743b-3p
- mmu-miR-425-5p
- mmu-miR-181b-5p
- mmu-miR-377-3p
- mmu-miR-362-3p
- mmu-miR-34b-5p
- mmu-miR-690
- mmu-miR-34a-5p
- mmu-miR-467f

microRNA set: RSC-type complex (GO:0016586)
